# mitotic metaphase plate congression (GO:0007080)

Organism: Homo sapiens
Source: miEAA, GO Annotations indirect mature

microRNAs (619):
hsa-miR-216b-5p, hsa-miR-650, hsa-miR-4536-5p, hsa-miR-488-3p, hsa-miR-6879-5p, hsa-miR-651-3p, hsa-miR-4668-3p, hsa-miR-6733-3p, hsa-miR-3154, hsa-miR-6075, hsa-miR-99a-5p, hsa-miR-3192-5p, hsa-miR-4421, hsa-miR-6864-3p, hsa-miR-103a-3p, hsa-miR-548f-5p, hsa-miR-4722-5p, hsa-miR-494-3p, hsa-miR-4764-5p, hsa-miR-5699-5p, hsa-miR-548g-5p, hsa-miR-3692-3p, hsa-miR-181a-2-3p, hsa-miR-193b-3p, hsa-miR-483-3p,
hsa-miR-548i, hsa-miR-548t-5p, hsa-miR-4714-3p, hsa-miR-24-3p, hsa-miR-1224-3p, hsa-miR-4476, hsa-miR-514a-3p, hsa-miR-1255a, hsa-miR-4797-5p, hsa-miR-6730-5p, hsa-miR-3127-5p, hsa-miR-4698, hsa-miR-4455, hsa-miR-186-5p, hsa-miR-517-5p, hsa-miR-9-5p, hsa-miR-4524a-3p, hsa-miR-1303, hsa-miR-4768-3p, hsa-miR-374b-5p, hsa-miR-329-3p, hsa-miR-7-5p, hsa-miR-646, hsa-miR-6751-3p, hsa-miR-216a-3p,
hsa-miR-4517, hsa-miR-3689d, hsa-miR-495-3p, hsa-miR-4677-5p, hsa-miR-222-5p, hsa-miR-208b-5p, hsa-miR-92a-3p, hsa-miR-766-3p, hsa-miR-101-3p, hsa-miR-155-5p, hsa-miR-4705, hsa-miR-6758-3p, hsa-miR-944, hsa-miR-548ak, hsa-miR-6734-3p, hsa-miR-1185-2-3p, hsa-miR-4496, hsa-miR-6807-5p, hsa-miR-590-3p, hsa-miR-3167, hsa-miR-6884-5p, hsa-miR-3613-5p, hsa-miR-7703, hsa-miR-548aw, hsa-miR-525-3p,
hsa-miR-1224-5p, hsa-miR-6821-3p, hsa-miR-4272, hsa-miR-3924, hsa-miR-3606-5p, hsa-miR-335-5p, hsa-miR-7162-3p, hsa-miR-3129-5p, hsa-miR-3190-5p, hsa-miR-760, hsa-miR-1185-1-3p, hsa-miR-5587-5p, hsa-miR-4452, hsa-miR-7160-5p, hsa-miR-4519, hsa-miR-30a-5p, hsa-miR-30e-5p, hsa-miR-548ae-5p, hsa-miR-6881-3p, hsa-miR-548aj-3p, hsa-miR-6735-5p, hsa-miR-4446-5p, hsa-miR-3689c, hsa-miR-6513-3p, hsa-miR-4684-5p,
hsa-miR-2276-5p, hsa-miR-1913, hsa-miR-16-5p, hsa-miR-125b-5p, hsa-miR-4264, hsa-miR-557, hsa-miR-3617-3p, hsa-miR-4478, hsa-miR-18a-5p, hsa-miR-5583-3p, hsa-miR-100-5p, hsa-miR-4778-3p, hsa-miR-552-5p, hsa-miR-10a-5p, hsa-miR-128-3p, hsa-miR-6769a-5p, hsa-miR-548y, hsa-miR-3678-3p, hsa-miR-7113-5p, hsa-miR-6729-5p, hsa-miR-3133, hsa-miR-1267, hsa-let-7f-2-3p, hsa-miR-23a-3p, hsa-miR-15b-5p,
hsa-miR-10b-5p, hsa-miR-4693-3p, hsa-miR-548av-5p, hsa-miR-3189-5p, hsa-miR-6086, hsa-miR-148a-3p, hsa-miR-4276, hsa-miR-548ap-5p, hsa-miR-4659b-3p, hsa-miR-18a-3p, hsa-miR-6880-5p, hsa-miR-3666, hsa-miR-363-3p, hsa-miR-6800-5p, hsa-miR-371b-5p, hsa-miR-222-3p, hsa-miR-541-3p, hsa-miR-6131, hsa-miR-6769b-5p, hsa-miR-1250-3p, hsa-miR-31-3p, hsa-miR-15a-5p, hsa-miR-20a-5p, hsa-miR-548h-5p, hsa-miR-548aq-5p,
hsa-miR-18b-5p, hsa-miR-4721, hsa-miR-7847-3p, hsa-miR-519a-3p, hsa-miR-4779, hsa-miR-4755-5p, hsa-miR-1277-5p, hsa-miR-3065-3p, hsa-miR-4697-3p, hsa-miR-485-5p, hsa-miR-6779-5p, hsa-miR-186-3p, hsa-miR-6792-5p, hsa-miR-199a-5p, hsa-miR-6748-3p, hsa-miR-5586-3p, hsa-miR-1914-5p, hsa-miR-6849-3p, hsa-miR-3658, hsa-miR-7152-5p, hsa-miR-587, hsa-miR-145-3p, hsa-miR-548l, hsa-miR-514b-3p, hsa-miR-765,
hsa-miR-548n, hsa-miR-129-5p, hsa-miR-500b-3p, hsa-miR-6892-3p, hsa-miR-4423-5p, hsa-miR-302d-5p, hsa-miR-1251-5p, hsa-miR-6500-3p, hsa-miR-199b-3p, hsa-miR-302e, hsa-miR-1228-5p, hsa-miR-4668-5p, hsa-miR-3182, hsa-miR-5007-5p, hsa-miR-642a-5p, hsa-miR-141-5p, hsa-miR-935, hsa-miR-331-3p, hsa-miR-520e-3p, hsa-miR-4659a-3p, hsa-miR-146a-5p, hsa-miR-1296-5p, hsa-miR-6077, hsa-miR-383-3p, hsa-miR-1233-3p,
hsa-miR-520a-3p, hsa-miR-130b-3p, hsa-miR-6748-5p, hsa-miR-3648, hsa-miR-4650-3p, hsa-miR-4739, hsa-miR-181d-5p, hsa-miR-25-5p, hsa-miR-411-5p, hsa-miR-23b-3p, hsa-miR-34b-3p, hsa-miR-423-3p, hsa-miR-1225-3p, hsa-miR-181a-5p, hsa-miR-3926, hsa-miR-29a-3p, hsa-miR-126-5p, hsa-miR-301a-3p, hsa-miR-5688, hsa-miR-7157-5p, hsa-miR-3662, hsa-miR-4777-5p, hsa-miR-4279, hsa-miR-6847-5p, hsa-miR-6883-5p,
hsa-miR-450b-5p, hsa-miR-4533, hsa-miR-6511a-3p, hsa-miR-4498, hsa-miR-543, hsa-miR-544b, hsa-miR-6895-3p, hsa-miR-8067, hsa-miR-223-3p, hsa-miR-188-3p, hsa-miR-6835-3p, hsa-miR-744-3p, hsa-miR-22-5p, hsa-miR-34a-5p, hsa-miR-4484, hsa-miR-30b-3p, hsa-miR-548o-5p, hsa-miR-211-5p, hsa-miR-4255, hsa-miR-30a-3p, hsa-miR-6516-5p, hsa-miR-5699-3p, hsa-miR-210-3p, hsa-miR-378a-5p, hsa-miR-6875-3p,
hsa-miR-338-3p, hsa-miR-4758-3p, hsa-miR-4777-3p, hsa-miR-3136-3p, hsa-miR-4474-5p, hsa-miR-142-5p, hsa-miR-1266-5p, hsa-miR-6871-3p, hsa-miR-1827, hsa-miR-7977, hsa-miR-616-5p, hsa-miR-4451, hsa-miR-373-5p, hsa-miR-588, hsa-miR-5681a, hsa-miR-591, hsa-miR-30d-5p, hsa-miR-302a-3p, hsa-miR-876-5p, hsa-miR-3929, hsa-miR-559, hsa-miR-642b-3p, hsa-miR-4635, hsa-miR-3714, hsa-miR-4649-3p,
hsa-miR-3663-5p, hsa-miR-3613-3p, hsa-miR-1265, hsa-miR-3622a-3p, hsa-miR-548au-5p, hsa-miR-484, hsa-miR-642a-3p, hsa-miR-362-3p, hsa-miR-4645-3p, hsa-let-7b-5p, hsa-miR-6824-5p, hsa-miR-548b-5p, hsa-miR-548j-5p, hsa-miR-767-5p, hsa-miR-212-3p, hsa-miR-221-3p, hsa-miR-32-5p, hsa-miR-548aj-5p, hsa-miR-148b-3p, hsa-miR-302d-3p, hsa-miR-548e-5p, hsa-miR-377-5p, hsa-miR-6512-3p, hsa-miR-5197-3p, hsa-miR-1247-3p,
hsa-miR-4433a-3p, hsa-miR-5683, hsa-miR-887-5p, hsa-miR-6865-3p, hsa-miR-1260b, hsa-miR-548x-3p, hsa-miR-6760-5p, hsa-miR-4728-5p, hsa-miR-519b-3p, hsa-miR-4303, hsa-miR-8485, hsa-miR-4524a-5p, hsa-miR-1290, hsa-miR-107, hsa-miR-6760-3p, hsa-miR-7155-3p, hsa-miR-373-3p, hsa-miR-1293, hsa-miR-548bb-5p, hsa-miR-1273h-5p, hsa-miR-324-3p, hsa-miR-532-3p, hsa-miR-1229-3p, hsa-miR-5094, hsa-miR-652-3p,
hsa-miR-6876-5p, hsa-miR-6883-3p, hsa-miR-593-3p, hsa-miR-4641, hsa-miR-6511a-5p, hsa-miR-377-3p, hsa-miR-302b-3p, hsa-miR-203a-3p, hsa-miR-520d-3p, hsa-miR-142-3p, hsa-miR-133b, hsa-miR-410-3p, hsa-miR-665, hsa-miR-340-5p, hsa-miR-6507-5p, hsa-miR-95-5p, hsa-miR-1260a, hsa-miR-6892-5p, hsa-miR-548am-3p, hsa-miR-548ar-5p, hsa-miR-135a-3p, hsa-miR-6862-3p, hsa-miR-4524b-5p, hsa-miR-3612, hsa-miR-6745,
hsa-miR-29b-1-5p, hsa-miR-371b-3p, hsa-miR-6843-3p, hsa-miR-548c-3p, hsa-miR-6780a-3p, hsa-miR-7843-5p, hsa-miR-3938, hsa-miR-205-5p, hsa-miR-6499-3p, hsa-miR-6891-3p, hsa-miR-555, hsa-miR-4257, hsa-miR-6501-5p, hsa-miR-93-3p, hsa-miR-367-3p, hsa-miR-1236-3p, hsa-miR-125a-3p, hsa-miR-3160-3p, hsa-miR-4632-5p, hsa-miR-4703-5p, hsa-miR-4278, hsa-miR-500a-3p, hsa-miR-6858-3p, hsa-miR-4446-3p, hsa-miR-6780a-5p,
hsa-miR-1244, hsa-miR-3689a-3p, hsa-miR-208a-5p, hsa-miR-149-5p, hsa-miR-3145-5p, hsa-miR-5680, hsa-miR-1321, hsa-miR-6818-3p, hsa-miR-140-3p, hsa-miR-195-5p, hsa-miR-6838-5p, hsa-miR-30c-2-3p, hsa-miR-4293, hsa-miR-4422, hsa-miR-4530, hsa-miR-216a-5p, hsa-miR-524-3p, hsa-miR-3664-3p, hsa-miR-877-3p, hsa-miR-6868-3p, hsa-miR-6762-5p, hsa-miR-6851-5p, hsa-miR-1292-3p, hsa-miR-548s, hsa-miR-6845-3p,
hsa-miR-4755-3p, hsa-miR-424-5p, hsa-miR-502-3p, hsa-miR-25-3p, hsa-miR-1278, hsa-miR-4518, hsa-miR-2467-3p, hsa-miR-4295, hsa-miR-133a-5p, hsa-miR-5186, hsa-miR-548ab, hsa-miR-1199-5p, hsa-miR-29c-3p, hsa-miR-124-3p, hsa-miR-4492, hsa-miR-548aq-3p, hsa-miR-339-5p, hsa-miR-548an, hsa-miR-450a-1-3p, hsa-miR-8064, hsa-miR-511-3p, hsa-miR-548ay-5p, hsa-miR-454-3p, hsa-miR-32-3p, hsa-miR-7111-3p,
hsa-miR-4701-5p, hsa-miR-6808-5p, hsa-miR-98-5p, hsa-miR-4775, hsa-miR-6788-5p, hsa-miR-3681-3p, hsa-miR-548x-5p, hsa-miR-8054, hsa-miR-1976, hsa-miR-558, hsa-miR-432-5p, hsa-miR-6089, hsa-miR-204-5p, hsa-miR-6720-5p, hsa-miR-505-5p, hsa-miR-30c-5p, hsa-miR-183-5p, hsa-miR-5006-3p, hsa-miR-3187-3p, hsa-miR-548m, hsa-miR-181c-5p, hsa-miR-4436b-3p, hsa-miR-3162-5p, hsa-miR-379-5p, hsa-miR-3913-5p,
hsa-miR-6848-3p, hsa-miR-3614-5p, hsa-miR-4325, hsa-miR-3529-5p, hsa-miR-6793-3p, hsa-miR-548ae-3p, hsa-miR-3177-5p, hsa-miR-3143, hsa-miR-4756-5p, hsa-miR-4774-3p, hsa-miR-3689b-3p, hsa-miR-218-5p, hsa-miR-296-3p, hsa-miR-526b-5p, hsa-miR-548ad-5p, hsa-miR-581, hsa-miR-132-3p, hsa-miR-4797-3p, hsa-miR-455-3p, hsa-miR-29b-3p, hsa-miR-6765-3p, hsa-miR-152-3p, hsa-miR-4483, hsa-miR-3942-5p, hsa-miR-503-5p,
hsa-miR-583, hsa-miR-615-3p, hsa-miR-6832-3p, hsa-miR-1203, hsa-miR-6732-3p, hsa-miR-564, hsa-miR-7845-5p, hsa-miR-192-5p, hsa-let-7a-2-3p, hsa-miR-27a-3p, hsa-miR-4262, hsa-miR-6789-5p, hsa-miR-2278, hsa-miR-520b-3p, hsa-miR-3912-5p, hsa-miR-4709-5p, hsa-miR-4435, hsa-miR-6507-3p, hsa-miR-302c-5p, hsa-miR-19a-3p, hsa-miR-4707-3p, hsa-miR-548ah-3p, hsa-miR-520c-3p, hsa-miR-5695, hsa-miR-5582-3p,
hsa-miR-551b-5p, hsa-miR-4323, hsa-miR-4477a, hsa-miR-1266-3p, hsa-miR-215-5p, hsa-miR-19b-3p, hsa-miR-4468, hsa-miR-4783-3p, hsa-miR-548am-5p, hsa-miR-6508-5p, hsa-miR-1910-3p, hsa-miR-6740-3p, hsa-miR-6513-5p, hsa-miR-744-5p, hsa-miR-301b-3p, hsa-miR-6823-5p, hsa-miR-372-3p, hsa-miR-1256, hsa-miR-7854-3p, hsa-miR-6790-3p, hsa-miR-6766-5p, hsa-miR-323a-5p, hsa-miR-34c-3p, hsa-miR-548c-5p, hsa-miR-7106-5p,
hsa-miR-3120-3p, hsa-miR-3646, hsa-miR-605-5p, hsa-miR-580-5p, hsa-miR-4704-3p, hsa-miR-6784-3p, hsa-miR-149-3p, hsa-miR-519e-5p, hsa-miR-548o-3p, hsa-miR-26b-5p, hsa-miR-548az-5p, hsa-miR-6799-5p, hsa-miR-3622b-3p, hsa-miR-6783-5p, hsa-miR-2909, hsa-miR-1-3p, hsa-miR-4523, hsa-miR-3122, hsa-miR-4487, hsa-miR-4275, hsa-miR-940, hsa-miR-4795-3p, hsa-miR-519c-3p, hsa-miR-508-5p, hsa-miR-548w,
hsa-miR-548b-3p, hsa-miR-302b-5p, hsa-miR-302c-3p, hsa-miR-8055, hsa-miR-3672, hsa-miR-654-5p, hsa-miR-548as-5p, hsa-miR-6502-3p, hsa-miR-548a-5p, hsa-miR-623, hsa-miR-30b-5p, hsa-miR-2681-5p, hsa-miR-548d-5p, hsa-miR-376b-3p, hsa-miR-497-5p, hsa-miR-4649-5p, hsa-miR-670-5p, hsa-miR-1468-3p, hsa-miR-133a-3p, hsa-miR-3680-3p, hsa-miR-4756-3p, hsa-let-7g-3p, hsa-miR-192-3p, hsa-miR-3163, hsa-miR-5001-5p,
hsa-miR-1255b-5p, hsa-miR-6134, hsa-miR-16-1-3p, hsa-miR-3663-3p, hsa-miR-4687-3p, hsa-miR-6509-3p, hsa-miR-4310, hsa-miR-4475, hsa-miR-183-3p, hsa-miR-507, hsa-miR-92b-3p, hsa-miR-515-5p, hsa-miR-6511b-3p, hsa-miR-6499-5p, hsa-miR-8065, hsa-miR-363-5p, hsa-miR-320a-3p, hsa-miR-548j-3p, hsa-miR-6845-5p, hsa-miR-766-5p, hsa-miR-30c-1-3p, hsa-miR-493-5p, hsa-miR-2116-5p, hsa-miR-4330, hsa-miR-130a-3p,
hsa-miR-452-3p, hsa-miR-545-5p, hsa-miR-7850-5p, hsa-miR-1323, hsa-miR-181b-5p, hsa-miR-936, hsa-miR-6756-5p, hsa-miR-5589-3p, hsa-miR-367-5p, hsa-miR-124-5p, hsa-miR-519d-5p, hsa-miR-548k, hsa-miR-762, hsa-miR-6893-5p, hsa-miR-6072, hsa-miR-6785-5p, hsa-miR-3675-3p, hsa-miR-888-5p, hsa-miR-199a-3p
